microRNA set: modification of morphology or physiology of other organism
Species: Mus musculus
Database: miEAA, miRPathDB GO Biological process mature

microRNAs (2):
- mmu-miR-133b-3p
- mmu-miR-27a-5p
